microRNA set: Non-homologous end joining
Species: Homo sapiens
Database: miEAA, miRPathDB WikiPathways mature

microRNAs (1):
- hsa-miR-100-5p
